Psychrobacter arcticus 273-4: curated Gene Ontology annotations
Source: UniProt-GOA
Evidence codes: IDA direct assay; ISS sequence or structural similarity

thiosulfate dehydrogenase activity (molecular function, GO:0050338)
- tsdA (Thiosulfate dehydrogenase): enables, IDA PMID:22779704

cytoplasm (cellular component, GO:0005737)
- sdhE (FAD assembly factor SdhE): located in, ISS
